TET2 (tet methylcytosine dioxygenase 2)
Homo sapiens, ChEA3 tissue library, pancreas

Content: genes co-expressed with the factor in samples of this tissue

Co-expressed genes (300):
USF3, HELZ, KMT2C, DENND4A, ATXN7, MBD5, LCOR, PHC3, INO80D, RP11-274B21.1, ASH1L, RICTOR, EP300, PHF21A, XRN1, ZC3H6, SETD2, CNOT4, TRIM33, MTRNR2L8, TIGIT, ZNF571, ALMS1, NUTM2HP, TAC4,
HIVEP1, MTND5P26, SOX5, GPATCH2L, MTND2P2, AAK1, SLC24A1, RPL12P20, RP11-927P21.12, REV3L, RP11-289A15.1, PHF3, CEP68, MTND5P2, NPM1P30, OCLM, ELF2, TPM3P1, USP15, PCM1, DAO, MARF1, JMJD1C, RP11-548H18.2, DNAJC19P5,
BACH2, SH3BP5, MASP2, TENM1, MTND1P11, RP11-359I18.1, OLA1P1, RP11-571F15.2, EBLN2, KAT6A, PRDM2, AIG1P1, ZNF462, RP11-82O19.2, ARID2, RP5-926E3.1, MTND5P14, SETBP1, MTCYBP32, LATS1, PBOV1, RP1-37N7.6, HNRNPA1P68, DSCAM, ANKRD17,
PIK3C3, MTCYBP3, RP11-427P5.3, RP3-425C14.6, ZNF442, MTND4P14, FAM167A, COX6CP13, AC012513.4, MTRNR2L1, HNRNPRP1, PRR14L, PPP2R2B, ZNF782, INVS, HMGB3P7, HYDIN2, ZNF407, AC131056.6, NCOA1, DDX18P1, RP11-182I10.1, FOXP1, RP11-573M3.3, BRD7P4,
MTRNR2L12, HADHAP1, MAMLD1, EMSY, BRAF, SPRED3, RBM33, REL, LRRC37B, ANKRD36BP2, RALGAPA1P1, AC008074.1, RLIMP1, CTD-2325K12.1, MFSD1P1, AK9, RFKP1, MTCO1P11, CHD2, MAML3, SYNE1, RP11-834C11.7, LRP2BP, DNAJC19P1, ZNF774,
PCLO, UBN2, RUNX1T1, FCF1P4, SMG1P1, POU2F1, POU6F2, GATAD2B, SSH2, RP11-392A14.9, SLC35F4, OR5AU1, PSMD8P1, RP11-332O19.2, SENP6, PTH2R, RFX7, IDI2, PIAS1, UBE2Q2P8, NHLRC2, RP3-406A7.5, MTND4P32, CBLL1, MLLT10,
RP11-382B18.5, ETV6, MTND4LP24, RPL36AP33, GPRIN3, KCNAB1, TNRC6B, AGO2, CARINH, RP11-328C8.2, CACNB2, MTATP6P11, SLC8A3, RP11-1023L17.1, NPAT, PER2, HNRNPA1P15, RP1-37M3.8, MTND5P15, MTCO3P2, ZNF746, SLC24A5, MTND1P5, RPS29P24, EFCAB5,
BRD10, DIP2C-AS1, TAS2R63P, IQCN, ST18, MORF4L1P1, RP11-677N16.1, RP11-759A9.2, KMT2A, RP11-713H12.2, VEZF1, RP11-592P9.3, PAICSP1, WHAMMP3, RC3H1, MTND4LP16, YBX1P8, MTND4P10, ZNF555, VPS13A, MTATP6P19, AC016549.1, RP1-130L23.1, ASB15, RP11-365D9.1,
HNRNPA1P29, RBBP6, MTND6P32, PABPC1P11, MTND4LP21, AC006133.3, ZNF451, ZNF292, SUMO2P14, LHFPL5, KANSL1, RP11-174N3.4, RP11-1113L8.6, DNAJB7, HSPA8P19, EEF1B2P7, LRRTM2, MTRNR2L10, WDFY2, LRCH3, AC069063.2, ODAD4, ZNF382, ABI2, RP11-537I16.2,
RP11-334A14.2, RP11-226E21.4, APC, ZNF655, PDE4D, KCNJ6, STAT4, NIPBL, USP45, PXK, MTRNR2L6, CTD-2339M3.1, WAC, ABCB4, MAPK6P3, TPT1P10, CLIP3, AKAP6, HSPD1P11, PDS5B, BTBD18, USP3, NLK, AC004893.10, HNRNPA1P42,
BRAP, GJB7, SNTG2, TSTD2, KCTD9P5, GPR135, ZNF101P2, RP11-382A20.1, TAS2R15P, RNF32, ZNF490, RP11-852E15.1, AC093642.5, RP11-216M21.1, GPR75, NLRP11, ACR, MCPH1, RBM26, YLPM1, SPATA6L, ZC3H14, CABS1, CIMAP1A, RNF150,
KCNJ13, GRIA3, ZDHHC14, R3HDM1, RPL7P39, CREBRF, KCNJ9, SPEN, BCLAF3, MTCO2P11, RP11-1113C11.2, H1-7, GLUD1P9, ARHGEF12, PLGLB1, CACYBPP1, MTRNR2L11, FRY, RP11-492I2.1, DTNA, HIVEP2, RP11-112L18.1, ULK4, ACKR2, NPIPB6
